Organism: Homo sapiens
Source: GenCC gene-disease validity submissions

Genes (1):
- MOGS (mannosyl-oligosaccharide glucosidase): moderate (autosomal recessive, Ambry Genetics); definitive (autosomal recessive, ClinGen) PMID:7635146 PMID:10788335; strong (autosomal recessive, Labcorp Genetics (formerly Invitae)) PMID:10788335 PMID:24716661; supportive (autosomal recessive, Orphanet) PMID:20301507; 2 more

Disease: MOGS-congenital disorder of glycosylation
Identifier: MONDO:0011629
